Organism: Rattus norvegicus
Source: Rat Genome Database disease ontology annotations
Evidence codes: ISO sequence orthology

Genes annotated directly (2):
- Bche: ISO from ClinVar PMID:10404729; ISO from CTD PMID:12881446; ISO PMID:2915989 | susceptibility, ISO from OMIM
- Cask (calcium/calmodulin dependent serine protein kinase): ISO from ClinVar PMID:25741868

Disease: Butyrylcholinesterase Deficiency
Identifier: DOID:9000441
Synonyms: acylcholine acylhydrolase deficiency; BCHE-RELATED DISORDER; Cholinesterase 2 Deficiency; DEFICIENCY OF BUTYRYLCHOLINE ESTERASE; DEFICIENCY OF BUTYRYLCHOLINESTERASE; postanesthetic apnea
Parent terms: is a inherited metabolic disorder; is a Apnea
